# osteogenesis imperfecta type 13

Organism: Rattus norvegicus
Source: Rat Genome Database disease ontology annotations
Evidence codes: ISO sequence orthology

An osteogenesis imperfecta that has material basis in mutation in the BMP1 gene on chromosome 8p21.

Genes annotated directly (1):
- Bmp1 (bone morphogenetic protein 1): ISO from OMIM; ISO from ClinVar PMID:17576681

Identifier: DOID:0110342
Synonyms: BMP1-related condition; OI13; OI, type XIII; osteogenesis imperfecta type XIII
Parent terms: is a autosomal recessive disease; is a osteogenesis imperfecta
